# Dpa

Organism: Caenorhabditis elegans
Source: Alliance of Genome Resources curated wild-type expression

embryonic cell

Genes expressed here (6):
- fkh-2 (Forkhead box protein fkh-2): (Nematoda Life Stage, in situ reporter) PMID:11044397
- hlh-1 (Myoblast determination protein 1 homolog): (Nematoda Life Stage, in situ reporter) PMID:18587405
- hlh-2 (Helix-loop-helix protein hlh-2): (Nematoda Life Stage, immunohistochemistry) PMID:9187144
- hnd-1 (Hand transcription factor 1): (Nematoda Life Stage, in situ reporter) PMID:12756172
- pal-1 (Homeobox protein pal-1): (Nematoda Life Stage, immunohistochemistry) PMID:11133155
- pes-1 (Forkhead box protein pes-1): (Nematoda Life Stage, in situ reporter) PMID:8162851

Identifier: WBbt:0006045
Parent terms: is a embryonic cell
